Organism: Homo sapiens
Source: Human Phenotype Ontology gene annotations

Genes with this phenotype in their diseases (8):
- BRAF (B-Raf proto-oncogene, serine/threonine kinase): Craniopharyngioma (ORPHA:54595, very frequent)
- CHUK (component of inhibitor of nuclear factor kappa B kinase complex): cocoon syndrome (OMIM:613630, 2/2)
- CTNNB1 (catenin beta 1): Craniopharyngioma (ORPHA:54595, very frequent)
- IDH1 (isocitrate dehydrogenase (NADP(+)) 1): Metaphyseal chondromatosis with D-2-hydroxyglutaric aciduria (ORPHA:99646, occasional)
- KIF7 (kinesin family member 7): acrocallosal syndrome (OMIM:200990, 10/27)
- LONP1 (lon peptidase 1, mitochondrial): Pyruvate dehydrogenase E1-alpha deficiency (ORPHA:79243, occasional)
- PDHA1 (pyruvate dehydrogenase E1 subunit alpha 1): Pyruvate dehydrogenase E1-alpha deficiency (ORPHA:79243, occasional)
- SNORD118 (small nucleolar RNA, C/D box 118): Leukoencephalopathy with calcifications and cysts (ORPHA:542310, very frequent)

Further genes annotated to more specific terms (223):
SMARCC2, GALNT2, EBP, FAR1, GLDN, TMTC3, COG8, CDC42, TXN2, TUBB, SLC35A2, RAPSN, ABAT, ZIC1, GFM1, GTF3C3, SEPSECS, PGAP2, TMEM67, RBMX, IFT80, ARID1A, ARID2, CHD7, CSF1R,
TCTN2, KIF5A, CEP57, LETM1, LIPT2, TM2D3, GRM1, GTPBP2, KCNQ1OT1, RPGRIP1, CPLX1, CC2D2A, ARID1B, SOX11, GeneID:105259599, FARSA, BUB1, RXYLT1, COL4A1, TRIP13, INPP4A, DYNC2I1, SLC25A46, CTBP1, ZSWIM6,
EVC2, WASHC5, LAMA1, DOCK6, TUBA1A, FBXL4, DOK7, TMEM107, FGFR1, ZIC4, VRK1, POGZ, AGTPBP1, MUSK, ADAR, KIAA0586, ESAM, DAG1, PHGDH, MID1, SNX14, NONO, AHDC1, CEP290, FTO,
ARMC9, GDF6, EXOSC9, WDR35, RPGRIP1L, RNU5B-1, OFD1, DENND5A, POLR3A, OCRL, TSEN15, COL3A1, MT-ATP6, TCTN3, PLAA, ATP6V0A2, KCNQ1, ADNP, NUP88, TXNDC15, PDHX, RNU4-2, POMT1, DDX3X, MAB21L1,
PDGFRB, SOX4, DPF2, UQCC3, TMEM231, B9D2, PNPLA2, BUB3, GPC4, VPS35L, TSEN54, RNF113A, ALG3, TMEM237, GFAP, WLS, B4GAT1, POMK, ODC1, CEP120, SMARCB1, FLVCR2, POMT2, GMPPB, MKS1,
B4GALT1, DHCR7, IGF2, RRAGC, FKRP, EVC, TSEN2, HYLS1, VPS51, OPHN1, FGFRL1, MAU2, C2CD3, KRAS, BUB1B, PDHB, PPP1CB, PIGN, CRPPA, ATP6V1B2, HRAS, PMM2, SMARCD1, PLG, GJB2,
MAGEL2, NUP62, TCTN1, NUP54, NRAS, WDR26, CDKN1C, PIEZO2, CPT2, EXOSC8, NPHP3, SMG9, GLI3, TSEN34, MAN2B2, AFF3, NSD2, D2HGDH, MTM1, GLUL, GRIA3, NIT1, TBC1D24, DYNC2I2, FGFR2,
MYOD1, WDR81, DPYSL5, BCOR, ERCC5, ASXL1, USP9X, GPC3, SMARCA4, LARGE1, FKTN, WDR73, B3GALNT2, KDM2B, PUF60, DYNC2H1, PEX1, VSX1, ESCO2, PSMD12, SMARCE1, TUBGCP2, BAIAP2, CCDC22, AP1S2,
POMGNT1, EXOC3L2, POLR1A, ATP6V1E1, TMEM216, DPH1, EXOSC3, TMEM138, B9D1, CSPP1, SEMA3E, SLC18A3, DPH2, WHCR, GJB6, POMGNT2, ATP6V1A, BPTF, FBXO22, PLCH1, BLTP1, KIF21A, TBC1D32

Phenotype: Intracranial cystic lesion
A cystic lesion originating within the brain.
Identifier: HP:0010576
Synonyms: Cerebral cystic malformation
Parent terms: is a Central nervous system cyst
Child terms with annotated genes: Cerebellar cyst (175); Subependymal cysts (10); Basal ganglia cysts (9); Periventricular cysts (19); Posterior fossa cyst (19); Intraventricular arachnoid cyst (1); Pineal cyst (11); Pituitary gland cyst (1)
